Phenotype: ventral anterior lateral line ganglion
Species: Danio rerio
Database: ZFIN single-gene phenotypes, by affected structure or process
Identifier: ZFA:0001313
Synonyms: anteroventral lateral line ganglion
Parent terms: is a anatomical entity; is a anterior lateral line ganglion
Aspect: zebrafish anatomy

Genes whose perturbation gives this phenotype (1):
- foxi1 (forkhead box i1): (absent) foxi1<m809/m809> ZDB-PUB-030527-21
